Organism: Homo sapiens
Source: Rat Genome Database disease ontology annotations
Evidence codes: ISO sequence orthology

Genes annotated directly (1):
- RAF1 (Raf-1 proto-oncogene, serine/threonine kinase): ISO PMID:23391722

Further genes annotated to more specific terms (4):
- ABCA3 (ATP binding cassette subfamily A member 3)
- ADAMTS3 (ADAM metallopeptidase with thrombospondin type 1 motif 3)
- CCBE1 (collagen and calcium binding EGF domains 1)
- FAT4 (FAT atypical cadherin 4)

Disease: Lymphangiectasis
A transient dilatation of the lymphatic vessels.
Identifier: DOID:9002335
Synonyms: Lymphangiectasia
Parent terms: is a lymphatic system disease
Child terms with annotated genes: Intestinal Lymphangiectasis (3); Congenital Pulmonary Lymphangiectasia (1)
